retrograde transport, plasma membrane to Golgi (GO:0035526)
Mus musculus, miEAA, GO Annotations indirect mature

microRNAs (8):
mmu-miR-323-3p, mmu-miR-344d-3p, mmu-miR-24-3p, mmu-miR-324-3p, mmu-miR-410-3p, mmu-miR-669j, mmu-miR-669i, mmu-miR-344e-3p
